Organism: Rattus norvegicus
Source: Gene Ontology annotations
Aspect: biological process
Evidence codes: IMP mutant phenotype; ISO sequence orthology; ISS sequence or structural similarity

Genes annotated directly (5):
- Adgrg1 (adhesion G protein-coupled receptor G1): involved in, ISS; ISO
- Gli3 (GLI family zinc finger 3): acts upstream of or within, ISO
- P2ry12 (purinergic receptor P2Y12): involved in, IMP (occurs in microglial cell) PMID:17299767; IMP (part of cellular response to purine-containing compound; occurs in microglial cell) PMID:18183622
- Rtn4 (reticulon 4): involved in, ISS; ISO
- Wdr47 (WD repeat domain 47): acts upstream of or within, ISO

Further genes annotated to more specific terms (26):
- Adat3 (adenosine deaminase, tRNA-specific 3)
- Bmerb1 (bMERB domain containing 1)
- Cdk5 (cyclin-dependent kinase 5)
- Cdk5r1 (cyclin-dependent kinase 5 regulatory subunit 1)
- Cdk5r2 (cyclin-dependent kinase 5 regulatory subunit 2)
- Col3a1 (collagen type III alpha 1 chain)
- Ctnnb1 (catenin beta 1)
- Dab1 (DAB adaptor protein 1)
- Dab2ip (DAB2 interacting protein)
- Dcx (doublecortin)
- Disc1 (DISC1 scaffold protein)
- Foxg1 (forkhead box G1)
- Get4 (guided entry of tail-anchored proteins factor 4)
- Lamb1 (laminin subunit beta 1)
- Lrp8 (LDL receptor related protein 8)
- Mboat7 (membrane bound acylglycerophosphatidylinositol O-acyltransferase MBOAT7)
- Nr2e1 (nuclear receptor subfamily 2, group E, member 1)
- Pafah1b1 (platelet-activating factor acetylhydrolase 1b, regulatory subunit 1)
- Reln (reelin)
- Socs7 (suppressor of cytokine signaling 7)
- Srgap2 (SLIT-ROBO Rho GTPase activating protein 2)
- Sun1 (Sad1 and UNC84 domain containing 1)
- Sun2 (Sad1 and UNC84 domain containing 2)
- Syne2 (spectrin repeat containing nuclear envelope protein 2)
- Ulk4 (unc-51 like kinase 4)
- Zmiz1 (zinc finger, MIZ-type containing 1)

GO term: cerebral cortex radial glia-guided migration
The radial migration of neuronal or glial precursor cells along radial glial cells during the development of the cerebral cortex.
Identifier: GO:0021801
Synonyms: cerebral cortex radial glia guided migration; cerebral cortex radial glia-dependent cell migration
Parent terms: is a cerebral cortex radially oriented cell migration; is a telencephalon glial cell migration
Child terms with annotated genes: neuronal-glial interaction involved in cerebral cortex radial glia guided migration (2); cell motility involved in cerebral cortex radial glia guided migration (6); layer formation in cerebral cortex (17); pyramidal neuron migration to cerebral cortex (4)
